Gene set: PMC2906263__F3
Species: Homo sapiens
Database: Harmonizome dataset PFOCR Pathway Figure Associations 2023
Description: Suppression of IFN-induced Jak-STAT signaling in hepatitis C (Pathway Figure Optical Character Recognition, )
Study: PMC2906263
Link: https://pfocr.wikipathways.org/figures/PMC2906263__F3.html
Set type: pathway

Genes (11):
- IFNAR2 (interferon alpha and beta receptor subunit 2)
- STAT2 (signal transducer and activator of transcription 2)
- SOCS3 (suppressor of cytokine signaling 3)
- IRF9 (interferon regulatory factor 9)
- USP18 (ubiquitin specific peptidase 18)
- IFNAR1 (interferon alpha and beta receptor subunit 1)
- TYK2 (tyrosine kinase 2)
- STAT1 (signal transducer and activator of transcription 1)
- JAK1 (Janus kinase 1)
- PRMT1 (protein arginine methyltransferase 1)
- IFNLR1 (interferon lambda receptor 1)
